# REXO4 (RNA exonuclease 4)

Organism: Homo sapiens
Source: ChEA3, ARCHS4 co-expression library
Content: the 300 genes whose expression follows the factor's most closely across public RNA-seq samples

Co-expressed genes (300):
PRPF19, ATAD3A, TRIM28, DDX54, HNRNPAB, U2AF2, ESPL1, PES1, RPL8, WDR5, NOC2L, VARS1, ALYREF, NELFB, HDGF, MRPL12, SSRP1, RPL7A, ZNF598, PPP1R14B, LMNB2, DAZAP1, EIF3B, EIF5A, CLUH,
ENTR1, EIF4G1, YBX1, MYBBP1A, NACC1, IRAK1, EEF2, UBTF, BOP1, HNRNPL, ZMYND19, PDAP1, SENP3, PA2G4, TTLL12, MYBL2, NPM3, LRRC59, AHCY, SART1, MRPS34, RAB35, PRMT1, ZNF787, RPL27,
RPL12, RPS2, RANGAP1, PSMD3, MAZ, MTA2, NCLN, SRM, INCENP, DHX37, SLC25A10, RCC1, IPO4, POLD1, DUS1L, UBE2M, HNRNPM, LMNB1, SRRT, RRS1, PRKCSH, FKBP4, SNRPA, THOP1, SMG5,
HNRNPUL1, PKN3, TRAF7, KPNB1, RPS10, SCRIB, STIP1, RCC2, KIFC1, GCN1, TUFM, SF3B2, TRIP6, UBE2S, CARM1, RPS17, USP5, TRAP1, CCT7, NOP14, AURKAIP1, RPL29, SERBP1, SF3A2, C1QBP,
AP1S1, CENPB, PPM1G, EDF1, EIF3C, RPL18, RBM42, RAVER1, TAF15, RPS9, SZRD1, LONP1, PRRC2A, NSUN2, CIZ1, POLRMT, H2AX, NME2, UPF1, PHB1, BAG6, CAD, EIF4H, AKT1S1, PTGES2,
CHERP, YKT6, CCT3, PFDN6, MRPS2, HIRA, EEF1D, CHAF1A, SLC4A2, RNF40, SHMT2, SRSF1, RECQL4, PYCR1, ERF, CDCA5, ILF3, PTPA, MTA1, TELO2, RPSA, FBXL19, INTS1, PKMYT1, RAD23B,
E2F1, TKT, ARHGDIA, APH1A, CAPN15, EIF3G, GANAB, DVL1, SAPCD2, RUVBL2, GATAD2A, SMARCD2, SLX9, ADRM1, SNAPC4, PHB2, PPP6R1, DDX23, EEF1G, BAX, MOGS, RPUSD1, NOP9, KLF16, RPL4,
INO80E, HSPBP1, MRPL4, RPL28, FTSJ3, PKM, SNRPB, RCC1L, ZNF777, ZNF512B, RPL10A, SRSF9, NCAPD2, PDCD11, POLD2, TCF3, CDT1, TSSK5P, LSM14B, IFRD2, NAA10, RPS2P5, SND1, CHCHD10, ZNF768,
SDF4, MAP2K2, CTDNEP1, MEN1, CDC34, DCAF15, FARSA, SF1, HCFC1, GIPC1, IMPDH2, NOL6, SCAF1, CPSF1, CCDC86, ISOC2, GNB2, SLC52A2, UBQLN4, PCNX3, SLC27A4, AP3D1, RPL23AP42, NOLC1, CLPTM1L,
ARL6IP4, SLC1A5, FUS, CDC25A, LARP1, ANKRD52, PKN1, GADD45GIP1, PHF19, TRMT61A, RPS8, KDM5C, RRP1B, PRELID1, TOP1MT, NUP188, CCT5, LSM4, ZNF282, RANBP1, NDOR1, SAFB, MRPL37, CHD4, SF3B4,
CCAR2, CCDC137, ANP32A, CYC1, KHSRP, NOB1, CSNK1G2, AK2, TCOF1, TMED9, PABPC4, CCHCR1, AFG3L2, GRWD1, MBD3, FSCN1, RPS6KA4, MDH2, PCYT2, CCDC106, PELP1, TEAD4, CALR, UBE2I, BLTP2,
AKT1, RALY, PPP5C, IMPDH1, ANAPC2, SH3GL1, RPL26, GTF3C1, HNRNPUL2-BSCL2, SLC25A1, RAB1B, RPS5, SLC25A6, SF3A1, RPLP2, WDR18, REPIN1, INPPL1, SMARCA4, TFDP1, PARP1, STRN4, AARS1, MCM5, PSMD2
